Set: thick aortic valve cusps
Species: Mus musculus (genes given as human orthologs)
Database: Harmonizome dataset MPO Gene-Phenotype Associations
Description: an increase in the ratio of the aortic valve cusp thickness to the aortic wall thickness (Mammalian Phenotype Ontology, MP_0010593)
Link: http://www.informatics.jax.org/searches/Phat.cgi?id=MP:0010593
Set type: phenotype
Association: gene-phenotype associations from phenotyping studies of knockout mice
Measurement: association by various assays depending on phenotype

Genes (8):
ADAM19, SOS1, NTF3, TGFB2, KLF3, EFNA1, NKX2-5, FOXC1
